GAD Gene-Disease Associations
Organism: Homo sapiens
Source: Harmonizome
Gene-disease associations curated from genetic association studies

## carcinoma, squamous cell; hypopharyngeal neoplasms; otorhinolaryngologic neoplasms
disease cluster belonging to disease group cancer (Genetic Association Database)
Genes: EGFR

## african trypanosomiasis, unspecified; chronic renal failure; focal segmental glomsclerosis; glomerulosclerosis, focal segmental; hypertension; kidney failure, chronic; trypanosomiasis, african
disease cluster belonging to disease group unknown (Genetic Association Database)
Genes: APOL1

## brain hemorrhage; stroke, ischemic
disease cluster belonging to disease group cardiovascular (Genetic Association Database)
Genes: F13A1

## calcium metabolism disorders
Genes: VDR

## factor xii-deficient patients
disease cluster belonging to disease group hematological (Genetic Association Database)
Genes: F12

## diffuse systemic sclerosis
Genes: BANK1, C2, C4A

## arthritis, psoriatic; arthritis, rheumatoid; psoriatic arthropathy; rheumatoid arthritis
disease cluster belonging to disease group immune (Genetic Association Database)
Genes: HLA-DRB1

## noncardia gastric cancer
disease cluster belonging to disease group cancer (Genetic Association Database)
Genes: IL1B, TNF

## myocardial infarct; asthma; thromboembolism, venous; chronic obstructive pulmonary disease/copd
disease cluster belonging to disease group cardiovascular (Genetic Association Database)
Genes: TLR9

## colonic neoplasms; lung neoplasms; nervous system neoplasms
disease cluster belonging to disease group cancer (Genetic Association Database)
Genes: ATP2A3

## blood coagulation disorders, inherited; thrombophilia
disease cluster belonging to disease group hematological (Genetic Association Database)
Genes: F2, F5, MTHFR, THBD

## rheumatoid arthritis; juvenile arthritis
disease cluster belonging to disease group immune (Genetic Association Database)
Genes: PTPN22

## atherosclerosis, coronary; stroke, ischemic
disease cluster belonging to disease group cardiovascular (Genetic Association Database)
Genes: SELP

## birth weight; body weight
disease cluster belonging to disease group unknown (Genetic Association Database)
Genes: ACE, IGF1, NPY, PPARG

## adrenal hyperplasia, congenital; congenital adrenal hyperplasia; virilism
disease cluster belonging to disease group metabolic (Genetic Association Database)
Genes: AR, CYP21A2

## cirrhosis, biliary primary; hepatitis, autoimmune
disease cluster belonging to disease group unknown (Genetic Association Database)
Genes: CTLA4, TNF

## albuminuria; coronary disease; coronary heart disease; hypertension; insulin resistance; syndrome
disease cluster belonging to disease group unknown (Genetic Association Database)
Genes: ADRB3

## attention deficit hyperactivity disorder symptoms (interaction)
disease cluster belonging to disease group psych (Genetic Association Database)
Genes: KIF6, PIWIL4

## cystic fibrosis; rhinitis; sinusitis
disease cluster belonging to disease group other (Genetic Association Database)
Genes: CFTR, XK

## adenocarcinoma; rectal neoplasms
disease cluster belonging to disease group cancer (Genetic Association Database)
Genes: MTHFR

## cleft lip; cleft palate; congenital heart defects; heart defects, congenital; hyperhomocysteinemia
disease cluster belonging to disease group developmental (Genetic Association Database)
Genes: MTHFR

## tuberculosis, meningeal; tuberculosis, pulmonary
disease cluster belonging to disease group infection (Genetic Association Database)
Genes: TIRAP, TLR2

## insulin-like growth factor-1; estrogen metabolism
disease cluster belonging to disease group normalvariation (Genetic Association Database)
Genes: CYP3A4, IGF1, NCOA3

## malaria, falciparum; parasitemia; placenta diseases; pregnancy complications, parasitic
disease cluster belonging to disease group infection (Genetic Association Database)
Genes: MBL2

## microsatellite polymorphism of the interleukin 8 (il-8) gene
disease cluster belonging to disease group other (Genetic Association Database)
Genes: CXCL8

## early-onset alcoholism
disease cluster belonging to disease group other (Genetic Association Database)
Genes: DRD2

## hepatitis b, chronic; hepatitis c, chronic; liver cirrhosis; liver cirrhosis, alcoholic; liver failure
disease cluster belonging to disease group infection (Genetic Association Database)
Genes: IL1B, IL1RN

## activated protein c resistance; thrombophilia; thrombosis; venous thromboembolism
disease cluster belonging to disease group cardiovascular (Genetic Association Database)
Genes: F5

## birth weight; insulin resistance
disease cluster belonging to disease group metabolic (Genetic Association Database)
Genes: ACE, TNF

## death, sudden; sudden infant death
disease cluster belonging to disease group unknown (Genetic Association Database)
Genes: SCN5A

